actin filament binding
Arabidopsis thaliana, Gene Ontology annotations

Binding to an actin filament, also known as F-actin, a helical filamentous polymer of globular G-actin subunits.

Identifier: GO:0051015
Synonyms: F-actin binding
Parent terms: is a actin binding; is a protein-containing complex binding
Aspect: molecular function
Evidence codes: IBA biological aspect of ancestor; IDA direct assay; IEA electronic annotation; IMP mutant phenotype

Genes annotated directly (37):
- AT2G01330 (nucleotide binding protein): enables, IDA PMID:12417710; IBA
- PIP5K1 (phosphatidylinositol-4-phosphate 5-kinase 1): enables, IDA PMID:17379598
- ATPI4K ALPHA (Phosphatidylinositol 3- and 4-kinase family protein): enables, IDA PMID:12805633
- VAB2 (ATPase, V1 complex, subunit B protein): enables, IDA PMID:22371505; IEA
- AFH14 (Formin Homology 14): enables, IDA PMID:20709814; IDA PMID:26996265; IBA
- AT3G25493 (formin-like protein): enables, IEA
- PLIM2a (GATA type zinc finger transcription factor family protein): enables, IDA PMID:20817848; IBA; IEA
- ARPC3 (actin-related protein C3): contributes to, IBA
- ZWI (kinesin-like calmodulin-binding protein (ZWICHEL)): enables, IDA PMID:26287478
- ADF5 (actin depolymerizing factor 5): enables, IMP PMID:28606871; IBA
- FIM5 (fimbrin-like protein 2): enables, IDA PMID:21098731; IEA; IBA
- AFH1 (formin homology 1): enables, IDA PMID:15994911; IDA PMID:21241388; IEA; IBA
- ANN5 (annexin 5): enables, IDA PMID:25019283
- ATK4 (kinesin 4): enables, IDA PMID:41433071
- AT1G58070 (WEB family protein): enables, IDA PMID:30692538
- FH8 (formin 8): enables, IDA PMID:15923338; IEA; IBA
- PLIM2c (GATA type zinc finger transcription factor family protein): enables, IDA PMID:20817848; IBA; IEA
- WLIM2a (GATA type zinc finger transcription factor family protein): enables, IDA PMID:20817848; IBA; IEA
- VAB3 (ATPase, V1 complex, subunit B protein): enables, IDA PMID:22371505; IEA
- CHUP1 (Hydroxyproline-rich glycoprotein family protein): enables, IDA PMID:38134410
- AT2G47500 (P-loop nucleoside triphosphate hydrolases superfamily protein with CH (Calponin Homology) domain-containing protein): enables, IDA PMID:41433071
- NET1A (Kinase interacting (KIP1-like) family protein): enables, IDA PMID:22840520; IBA
- VLN1 (villin-like 1): enables, IDA PMID:15659626; IEA; IBA
- VLN4 (villin 4): enables, IDA PMID:21275995; IEA; IBA
- AT5G64180 (tropomyosin): enables, IDA PMID:40240780
- WLIM1 (GATA type zinc finger transcription factor family protein): enables, IDA PMID:20817848; IBA; IEA
- AT3G28630 (actin cross-linking protein, putative (DUF569)): enables, IDA PMID:24072702
- XIB (myosin XI B): enables, IEA
- AT1G58215 (spindle pole body component 110): enables, IDA PMID:22840520; IBA
- AT1G64500 (Glutaredoxin family protein): enables, IDA PMID:21185188
- DIS1 (Actin-like ATPase superfamily protein): contributes to, IBA
- ARP2 (actin related protein 2): contributes to, IBA
- VLN3 (villin 3): enables, IDA PMID:20807878; IEA; IBA
- GEX2 (gamete expressed 2): enables, IEA
- PLIM2b (GATA type zinc finger transcription factor family protein): enables, IDA PMID:20817848; IBA; IEA
- VAB1 (ATPase, V1 complex, subunit B protein): enables, IDA PMID:22371505; IEA
- WLIM2b (GATA type zinc finger transcription factor family protein): enables, IDA PMID:20817848; IBA; IEA

Genes annotated directly: enables, IBA (23):
- ADF1 (actin depolymerizing factor 1)
- ADF10 (actin depolymerizing factor 10)
- ADF11 (actin depolymerizing factor 11)
- ADF2 (actin depolymerizing factor 2)
- ADF3 (actin depolymerizing factor 3)
- ADF4 (actin depolymerizing factor 4)
- ADF6 (actin depolymerizing factor 6)
- ADF7 (actin depolymerizing factor 7)
- ADF8 (actin depolymerizing factor 8)
- ADF9 (actin depolymerizing factor 9)
- arpc2b (actin-related protein C2B)
- ARPC4 (binding protein)
- AT3G18060 (transducin family protein / WD-40 repeat family protein)
- AT3G45990 (Cofilin/tropomyosin-type actin-binding protein family)
- CPA (Subunits of heterodimeric actin filament capping protein Capz superfamily)
- CPB (Subunits of heterodimeric actin filament capping protein Capz superfamily)
- DIS2 (Arp2/3 complex, 34 kD subunit p34-Arc)
- NET1B (kinase interacting (KIP1-like) family protein)
- NET1C (Kinase interacting (KIP1-like) family protein)
- NET1D (kinase interacting (KIP1-like) family protein)
- NET2B (Kinase interacting (KIP1-like) family protein)
- NET2C (Kinase interacting (KIP1-like) family protein)
- NET2D (Kinase interacting (KIP1-like) family protein)

Genes annotated directly: enables, IEA; IBA (15):
AT1G59910, AT2G04750, AT2G43800, AT3G05470, AT3G07540, AT5G48360, AT5G48460, AT5G55400, FH3, FH4, Fh5, FH6, FIM1, VLN2, VLN5
